Organism: Rattus norvegicus
Source: Rat Genome Database disease ontology annotations
Evidence codes: IDA direct assay; IEP expression pattern; IMP mutant phenotype; ISO sequence orthology

Genes annotated directly (9):
- Fos (Fos proto-oncogene, AP-1 transcription factor subunit): treatment, IEP PMID:21107265
- Grm8 (glutamate metabotropic receptor 8): ISO PMID:17113112
- Pdyn (prodynorphin): IDA PMID:25663984
- Pomc (proopiomelanocortin): ISO PMID:21380811
- Ptger4 (prostaglandin E receptor 4): IMP PMID:21371033
- Ptgis (prostaglandin I2 synthase): ameliorates, ISO PMID:26611322
- Trpa1 (transient receptor potential cation channel, subfamily A, member 1): IMP PMID:23099257
- Trpv1 (transient receptor potential cation channel, subfamily V, member 1): IMP PMID:23099257
- Vip (vasoactive intestinal peptide): IDA PMID:19467283

Further genes annotated to more specific terms (7):
Penk, Trpc4<Tn(sb-T2/Bart3)2.192Mcwi>, Ephb2, Bdnf, Gch1, Trpc4, Adra2a

Disease: Nociceptive Pain
Dull or sharp aching pain caused by stimulated NOCICEPTORS due to tissue injury, inflammation or diseases. It can be divided into somatic or tissue pain and VISCERAL PAIN.
Identifier: DOID:9001048
Synonyms: Nociceptive Pains; Somatic Pain; Somatic Pains; Tissue Pain; Tissue Pains
Parent terms: is a Pain
Child terms with annotated genes: Visceral Pain (7)
